RNU4ATAC (Homo sapiens): relations recorded in curated interaction databases

RNU4ATAC interacts with DDX23 (BioGRID) [PMID 11971955]; EFTUD2 (BioGRID) [PMID 11971955]; LSM2 (BioGRID) [PMID 11971955]; LSM4 (BioGRID) [PMID 11971955]; PRPF31 (BioGRID) [PMID 11971955]; PRPF4 (BioGRID) [PMID 11971955]; SART1 (BioGRID) [PMID 11971955]; SNORD124 (IntAct) [PMID 27184079]; SNRNP200 (BioGRID) [PMID 11971955]; SNRNP40 (BioGRID) [PMID 11971955]; SNRPF (BioGRID) [PMID 11971955]; TRIM25 (BioGRID) [PMID 29117863]; USP39 (BioGRID) [PMID 11971955].